Disease: Status Asthmaticus
Species: Homo sapiens
Database: DisGeNET, all sources
UMLS: C0038218
Class: Disease or Syndrome

Score below 0.1, mostly text-mined (7):
- ADRB2 (adrenoceptor beta 2)
- CD14 (CD14 molecule)
- CSF2 (colony stimulating factor 2)
- IL3 (interleukin 3)
- IL5 (interleukin 5)
- RNASE3 (ribonuclease A family member 3)
- SCGB1A1 (secretoglobin family 1A member 1)
